# BBX31 binding targets (part 1 of 2)

Organism: Arabidopsis thaliana
Source: Plant Cistrome DAP-seq (O'Malley et al. 2016)
Assay: DAP-seq on native, methylated leaf genomic DNA
Peaks: 16775
Target rule: peak summit from 1,000 bp upstream to 200 bp downstream of the gene start

Genes with a peak near their start (6388):
3BETAHSD/D1, 3xHMG-box1, 4CL8, A/N-InvB, AAC1, AACT1, AAE11, AAE12, AAE13, AAE16, AAE17, AAE18, AAP3, AAP7, AARE, AATP1, ABA2, ABA4, ABCA10, ABCA11, ABCA12, ABCA9, ABCB1, ABCB11, ABCB12,
ABCB15, ABCB19, ABCB24, ABCB27, ABCB28, ABCB6, ABCC11, ABCC3, ABCC4, ABCC5, ABCD1, ABCG1, ABCG11, ABCG14, ABCG18, ABCG2, ABCG25, ABCG3, ABCG5, ABCI14, ABCI9, ABI1, ABI2, ABI3, ABIL2,
ABO5, ACA10, ACA2, ACBP1, ACD2, ACHT4, ACHT5, ACI1, ACL, ACL5, ACO1, ACR10, ACR11, ACS2, ACS7, ACT12, ACT8, ACT9, ADF1, ADF5, ADK2, ADNT1, ADR1, ADR1-L2, ADS1,
ADT2, AER, AFB4, AFH1, AFP2, AFP3, AGAL1, AGC1.7, AGC2-1, AGD1, AGD13, AGD6, AGD8, AGD9, AGF2, AGG3, AGL103, AGL13, AGL14, AGL15, AGL18, AGL21, AGL24, AGL28, AGL33,
AGL34, AGL48, AGL56, AGL6, AGL62, AGL65, AGL66, AGL71, AGL85, AGL86, AGL90, AGO10, AGO3, AGO5, AGP1, AGP2, AGP24, AGP27, AGP31, AGP6, AGP9, AGT3, AHG1, AHL18, AHL22,
AHP3, AIG2, AIG2L, AIL6, AIL7, AILP1, AIM1, AIP2, AIR3, AIR9, AIRP1, AIRP2, AL5, AL6, AL7, AlaAT1, ALB3, ALDH10A8, ALDH2B4, ALDH3H1, ALE1, ALE2, ALG12, ALIS1, ALL1,
ALMT9, alpha-ADR, ALPHA-VPE, AMT1;2, AMY3, ANAC087, ANL2, ANNAT2, ANNAT7, ANT, ANTR2, ANX1, ANX2, AO, AOS, AOX2, AP2, AP4.3A, APC2, APC8, APG7, APK2B, APK3, APL4, APO1,
APO4, APRL6, APS2, AR401, ARA-2, ARA4, ARA6, ARAB-1, ARABIDILLO-2, ARAC5, ARASP, ARCK1, ARD3, AREB3, ARF10, ARF11, ARF13, ARF17, ARF19, ARF2, ARF3, ARF4, ARF9, ARFB1A, ARGAH1,
ARI10, ARI15, ARI5, ARI9, ARIA, ARK3, ARL2, ARLA1C, ARO1, ARO4, ARPC1A, ARR11, ARR15, ARR7, AS1, ASA1, ASE1, ASE2, ASF1B, ASHH1, ASP1, AST56, AT-HSFB2B, AT-P4H-1, AT1G01240,
AT1G01390, AT1G01570, AT1G01710, AT1G01830, AT1G01840, AT1G02020, AT1G02070, AT1G02074, AT1G02110, AT1G02260, AT1G02360, AT1G02391, AT1G02470, AT1G02610, AT1G02650, AT1G02710, AT1G02740, AT1G02890, AT1G03040, AT1G03050, AT1G03210, AT1G03280, AT1G03320, AT1G03440, AT1G03457,
AT1G03620, AT1G03720, AT1G03730, AT1G03820, AT1G03830, AT1G04000, AT1G04030, AT1G04171, AT1G04290, AT1G04320, AT1G04330, AT1G04380, AT1G04430, AT1G04555, AT1G04570, AT1G04684, AT1G04985, AT1G04990, AT1G05060, AT1G05120, AT1G05220, AT1G05310, AT1G05320, AT1G05450, AT1G05520,
AT1G05540, AT1G05550, AT1G05577, AT1G05640, AT1G05650, AT1G05710, AT1G05920, AT1G06020, AT1G06050, AT1G06060, AT1G06137, AT1G06149, AT1G06210, AT1G06340, AT1G06360, AT1G06440, AT1G06450, AT1G06475, AT1G06550, AT1G06560, AT1G06590, AT1G06610, AT1G06620, AT1G06840, AT1G06880,
AT1G06890, AT1G06900, AT1G06925, AT1G07120, AT1G07128, AT1G07160, AT1G07170, AT1G07200, AT1G07210, AT1G07220, AT1G07280, AT1G07300, AT1G07380, AT1G07473, AT1G07476, AT1G07480, AT1G07520, AT1G07650, AT1G07700, AT1G07710, AT1G07760, AT1G07850, AT1G08050, AT1G08160, AT1G08165,
AT1G08315, AT1G08340, AT1G08890, AT1G08910, AT1G08940, AT1G09040, AT1G09060, AT1G09250, AT1G09320, AT1G09400, AT1G09410, AT1G09440, AT1G09460, AT1G09575, AT1G09580, AT1G09625, AT1G09710, AT1G09812, AT1G09880, AT1G09890, AT1G09900, AT1G09980, AT1G10020, AT1G10095, AT1G10120,
AT1G10350, AT1G10610, AT1G10717, AT1G10750, AT1G10780, AT1G10790, AT1G10800, AT1G10810, AT1G11060, AT1G11090, AT1G11120, AT1G11160, AT1G11170, AT1G11175, AT1G11185, AT1G11210, AT1G11362, AT1G11370, AT1G11380, AT1G11550, AT1G11660, AT1G11710, AT1G11820, AT1G11925, AT1G11950,
AT1G11960, AT1G11970, AT1G12000, AT1G12050, AT1G12080, AT1G12170, AT1G12180, AT1G12190, AT1G12330, AT1G12380, AT1G12760, AT1G12805, AT1G12810, AT1G12930, AT1G13000, AT1G13010, AT1G13195, AT1G13230, AT1G13360, AT1G13380, AT1G13480, AT1G13485, AT1G13570, AT1G13605, AT1G13607,
AT1G13630, AT1G13635, AT1G13670, AT1G13920, AT1G13930, AT1G13940, AT1G14040, AT1G14180, AT1G14330, AT1G14460, AT1G14480, AT1G14518, AT1G14580, AT1G14630, AT1G14686, AT1G14688, AT1G14755, AT1G14770, AT1G14820, AT1G14910, AT1G14990, AT1G15060, AT1G15090, AT1G15330, AT1G15420,
AT1G15430, AT1G15450, AT1G15490, AT1G15650, AT1G15670, AT1G15730, AT1G15740, AT1G15757, AT1G15760, AT1G15772, AT1G15850, AT1G15860, AT1G15970, AT1G16210, AT1G16220, AT1G16310, AT1G16430, AT1G16500, AT1G16515, AT1G16520, AT1G16635, AT1G16650, AT1G16670, AT1G16680, AT1G16750,
AT1G16760, AT1G16870, AT1G16940, AT1G17150, AT1G17340, AT1G17500, AT1G17665, AT1G17744, AT1G17830, AT1G17930, AT1G18090, AT1G18210, AT1G18290, AT1G18415, AT1G18430, AT1G18440, AT1G18460, AT1G18470, AT1G18610, AT1G18660, AT1G18740, AT1G18745, AT1G18770, AT1G18773, AT1G18810,
AT1G18871, AT1G18900, AT1G18950, AT1G19010, AT1G19160, AT1G19170, AT1G19320, AT1G19330, AT1G19340, AT1G19370, AT1G19430, AT1G19600, AT1G19840, AT1G19930, AT1G19970, AT1G20135, AT1G20210, AT1G20220, AT1G20360, AT1G20380, AT1G20500, AT1G20530, AT1G20550, AT1G20690, AT1G20735,
AT1G20750, AT1G20760, AT1G20800, AT1G20810, AT1G20823, AT1G20910, AT1G20970, AT1G21090, AT1G21140, AT1G21327, AT1G21350, AT1G21500, AT1G21510, AT1G21520, AT1G21530, AT1G21651, AT1G21660, AT1G21740, AT1G21800, AT1G21810, AT1G21835, AT1G21960, AT1G21975, AT1G22010, AT1G22110,
AT1G22160, AT1G22170, AT1G22180, AT1G22230, AT1G22330, AT1G22490, AT1G22600, AT1G22700, AT1G22810, AT1G22830, AT1G22882, AT1G22980, AT1G23000, AT1G23030, AT1G23074, AT1G23130, AT1G23149, AT1G23150, AT1G23201, AT1G23270, AT1G23440, AT1G23450, AT1G23460, AT1G23520, AT1G23530,
AT1G23560, AT1G23700, AT1G24000, AT1G24030, AT1G24090, AT1G24130, AT1G24210, AT1G24320, AT1G24330, AT1G24388, AT1G24420, AT1G24480, AT1G24485, AT1G24577, AT1G24620, AT1G24650, AT1G24735, AT1G25230, AT1G25320, AT1G25400, AT1G25472, AT1G25500, AT1G25530, AT1G25570, AT1G26190,
AT1G26450, AT1G26460, AT1G26550, AT1G26558, AT1G26590, AT1G26610, AT1G26680, AT1G26720, AT1G26761, AT1G26790, AT1G26796, AT1G26798, AT1G26930, AT1G27135, AT1G27170, AT1G27190, AT1G27200, AT1G27220, AT1G27240, AT1G27250, AT1G27420, AT1G27430, AT1G27461, AT1G27670, AT1G27690,
AT1G27900, AT1G28007, AT1G28030, AT1G28060, AT1G28080, AT1G28090, AT1G28100, AT1G28120, AT1G28160, AT1G28190, AT1G28260, AT1G28305, AT1G28395, AT1G28400, AT1G28570, AT1G28630, AT1G28710, AT1G28730, AT1G28740, AT1G28750, AT1G29160, AT1G29290, AT1G29370, AT1G29380, AT1G29520,
AT1G29640, AT1G29660, AT1G29785, AT1G29790, AT1G29810, AT1G29820, AT1G29850, AT1G29950, AT1G29951, AT1G29952, AT1G29965, AT1G29980, AT1G30016, AT1G30050, AT1G30080, AT1G30250, AT1G30282, AT1G30430, AT1G30600, AT1G30660, AT1G30740, AT1G30972, AT1G31040, AT1G31240, AT1G31250,
AT1G31310, AT1G31319, AT1G31440, AT1G31760, AT1G31772, AT1G31910, AT1G31940, AT1G32030, AT1G32090, AT1G32172, AT1G32360, AT1G32460, AT1G32470, AT1G32670, AT1G32700, AT1G32860, AT1G32928, AT1G33110, AT1G33170, AT1G33250, AT1G33340, AT1G33440, AT1G33475, AT1G33480, AT1G33607,
AT1G33610, AT1G33612, AT1G33680, AT1G33710, AT1G33790, AT1G33830, AT1G33840, AT1G33950, AT1G34010, AT1G34030, AT1G34320, AT1G34419, AT1G34420, AT1G34440, AT1G34640, AT1G34750, AT1G35150, AT1G35350, AT1G35537, AT1G36050, AT1G36070, AT1G36100, AT1G36230, AT1G36240, AT1G36350,
AT1G36730, AT1G36732, AT1G36920, AT1G36942, AT1G42430, AT1G42440, AT1G42980, AT1G43000, AT1G43171, AT1G43624, AT1G43690, AT1G43810, AT1G43910, AT1G44020, AT1G44030, AT1G44120, AT1G44160, AT1G44542, AT1G44674, AT1G44740, AT1G44890, AT1G45010, AT1G45150, AT1G45170, AT1G45180,
AT1G45332, AT1G45403, AT1G46840, AT1G47271, AT1G47300, AT1G47310, AT1G47317, AT1G47370, AT1G47390, AT1G47495, AT1G47497, AT1G47670, AT1G47680, AT1G47740, AT1G47780, AT1G47885, AT1G47900, AT1G47915, AT1G47920, AT1G47970, AT1G48040, AT1G48070, AT1G48080, AT1G48090, AT1G48190,
AT1G48195, AT1G48200, AT1G48210, AT1G48220, AT1G48400, AT1G48450, AT1G48460, AT1G48530, AT1G48540, AT1G48590, AT1G48610, AT1G48670, AT1G48730, AT1G48745, AT1G48750, AT1G49050, AT1G49170, AT1G49200, AT1G49210, AT1G49230, AT1G49310, AT1G49360, AT1G49420, AT1G49470, AT1G49475,
AT1G49610, AT1G49790, AT1G50040, AT1G50100, AT1G50110, AT1G50325, AT1G50470, AT1G50570, AT1G50660, AT1G50760, AT1G50830, AT1G50930, AT1G50954, AT1G51130, AT1G51200, AT1G51300, AT1G51340, AT1G51350, AT1G51355, AT1G51520, AT1G51538, AT1G51570, AT1G51580, AT1G51645, AT1G51805,
AT1G51890, AT1G51970, AT1G52140, AT1G52300, AT1G52315, AT1G52320, AT1G52342, AT1G52350, AT1G52360, AT1G52420, AT1G52695, AT1G52700, AT1G52750, AT1G52820, AT1G53023, AT1G53030, AT1G53035, AT1G53039, AT1G53050, AT1G53060, AT1G53163, AT1G53285, AT1G53290, AT1G53380, AT1G53430,
AT1G53625, AT1G53660, AT1G53780, AT1G53785, AT1G53790, AT1G53800, AT1G53980, AT1G54020, AT1G54240, AT1G54310, AT1G54440, AT1G54460, AT1G54720, AT1G54740, AT1G54775, AT1G54790, AT1G54820, AT1G55160, AT1G55170, AT1G55200, AT1G55210, AT1G55265, AT1G55360, AT1G55475, AT1G55550,
AT1G55615, AT1G55680, AT1G55760, AT1G55800, AT1G55840, AT1G55960, AT1G56210, AT1G56230, AT1G56242, AT1G56400, AT1G56415, AT1G56418, AT1G56620, AT1G56660, AT1G57540, AT1G57610, AT1G57720, AT1G57775, AT1G58060, AT1G58070, AT1G58110, AT1G58242, AT1G58280, AT1G58400, AT1G58420,
AT1G58590, AT1G59453, AT1G59550, AT1G59630, AT1G59690, AT1G59710, AT1G60060, AT1G60130, AT1G60160, AT1G60230, AT1G60610, AT1G60640, AT1G60900, AT1G60990, AT1G61065, AT1G61080, AT1G61090, AT1G61105, AT1G61165, AT1G61170, AT1G61180, AT1G61240, AT1G61310, AT1G61320, AT1G61350,
AT1G61370, AT1G61600, AT1G61660, AT1G61730, AT1G61750, AT1G61760, AT1G61840, AT1G61890, AT1G61910, AT1G61920, AT1G61980, AT1G62030, AT1G62045, AT1G62085, AT1G62170, AT1G62210, AT1G62250, AT1G62270, AT1G62305, AT1G62310, AT1G62320, AT1G62350, AT1G62510, AT1G62790, AT1G62870,
AT1G62880, AT1G63080, AT1G63110, AT1G63290, AT1G63295, AT1G63300, AT1G63410, AT1G63420, AT1G63430, AT1G63470, AT1G63480, AT1G63510, AT1G63520, AT1G63580, AT1G63720, AT1G63730, AT1G63740, AT1G63820, AT1G63830, AT1G63855, AT1G63950, AT1G63960, AT1G64050, AT1G64065, AT1G64140,
AT1G64142, AT1G64180, AT1G64235, AT1G64290, AT1G64300, AT1G64355, AT1G64540, AT1G64610, AT1G64620, AT1G64625, AT1G64700, AT1G64760, AT1G64920, AT1G65010, AT1G65032, AT1G65050, AT1G65160, AT1G65342, AT1G65481, AT1G65483, AT1G65510, AT1G65690, AT1G65780, AT1G65810, AT1G65830,
AT1G66020, AT1G66070, AT1G66235, AT1G66245, AT1G66450, AT1G66460, AT1G66480, AT1G66500, AT1G66630, AT1G66640, AT1G66720, AT1G66760, AT1G66790, AT1G66855, AT1G66860, AT1G67120, AT1G67190, AT1G67238, AT1G67310, AT1G67340, AT1G67360, AT1G67530, AT1G67623, AT1G67640, AT1G67650,
AT1G67660, AT1G67720, AT1G67800, AT1G67850, AT1G67880, AT1G68160, AT1G68220, AT1G68280, AT1G68330, AT1G68400, AT1G68410, AT1G68420, AT1G68430, AT1G68470, AT1G68552, AT1G68568, AT1G68710, AT1G68780, AT1G68810, AT1G68820, AT1G68920, AT1G68935, AT1G68960, AT1G68970, AT1G68980,
AT1G69170, AT1G69250, AT1G69252, AT1G69290, AT1G69360, AT1G69420, AT1G69485, AT1G69572, AT1G69580, AT1G69610, AT1G69680, AT1G69790, AT1G69818, AT1G69825, AT1G69840, AT1G69860, AT1G69900, AT1G69910, AT1G69990, AT1G70030, AT1G70040, AT1G70110, AT1G70120, AT1G70130, AT1G70150,
AT1G70185, AT1G70200, AT1G70209, AT1G70250, AT1G70270, AT1G70340, AT1G70390, AT1G70400, AT1G70470, AT1G70480, AT1G70581, AT1G70630, AT1G70740, AT1G70780, AT1G70782, AT1G70810, AT1G70944, AT1G70970, AT1G70985, AT1G70990, AT1G71020, AT1G71300, AT1G71360, AT1G71420, AT1G71430,
AT1G71680, AT1G71690, AT1G71695, AT1G71700, AT1G71828, AT1G71866, AT1G71870, AT1G71900, AT1G71950, AT1G72010, AT1G72140, AT1G72141, AT1G72160, AT1G72170, AT1G72210, AT1G72416, AT1G72490, AT1G72500, AT1G72570, AT1G72600, AT1G72700, AT1G72720, AT1G72790, AT1G72800, AT1G72860,
AT1G72890, AT1G72950, AT1G72960, AT1G73120, AT1G73130, AT1G73380, AT1G73390, AT1G73430, AT1G73660, AT1G73760, AT1G73770, AT1G73900, AT1G74010, AT1G74120, AT1G74150, AT1G74410, AT1G74510, AT1G74545, AT1G74580, AT1G74630, AT1G74790, AT1G74860, AT1G75050, AT1G75060, AT1G75070,
AT1G75200, AT1G75210, AT1G75230, AT1G75260, AT1G75295, AT1G75388, AT1G75400, AT1G75490, AT1G75560, AT1G75710, AT1G75717, AT1G75760, AT1G75800, AT1G75810, AT1G75890, AT1G75970, AT1G75980, AT1G76110, AT1G76140, AT1G76190, AT1G76230, AT1G76250, AT1G76280, AT1G76350, AT1G76360,
AT1G76380, AT1G76405, AT1G76580, AT1G76590, AT1G76610, AT1G76620, AT1G76660, AT1G76800, AT1G76870, AT1G76880, AT1G76910, AT1G76994, AT1G77020, AT1G77060, AT1G77150, AT1G77290, AT1G77310, AT1G77400, AT1G77405, AT1G77460, AT1G77480, AT1G77500, AT1G77580, AT1G77655, AT1G77660,
AT1G77670, AT1G77680, AT1G77750, AT1G77800, AT1G77810, AT1G77830, AT1G77840, AT1G77885, AT1G77890, AT1G77930, AT1G77940, AT1G78110, AT1G78250, AT1G78265, AT1G78450, AT1G78480, AT1G78500, AT1G78530, AT1G78810, AT1G78820, AT1G78865, AT1G78880, AT1G78882, AT1G78890, AT1G79020,
AT1G79030, AT1G79260, AT1G79480, AT1G79520, AT1G79640, AT1G79780, AT1G80000, AT1G80040, AT1G80170, AT1G80220, AT1G80245, AT1G80325, AT1G80360, AT1G80430, AT1G80450, AT1G80510, AT1G80520, AT1G80630, AT1G80640, AT1G80690, AT1G80700, AT1G80810, AT1G80831, AT1G80870, AT1G80930,
AT1G80940, AT2G01023, AT2G01210, AT2G01220, AT2G01275, AT2G01370, AT2G01410, AT2G01422, AT2G01460, AT2G01480, AT2G01580, AT2G01680, AT2G01710, AT2G01800, AT2G01913, AT2G01970, AT2G01990, AT2G02170, AT2G02290, AT2G02400, AT2G02410, AT2G02650, AT2G02870, AT2G02880, AT2G02890,
AT2G02900, AT2G03180, AT2G03250, AT2G03410, AT2G03470, AT2G03500, AT2G03630, AT2G03770, AT2G03780, AT2G03810, AT2G03931, AT2G03932, AT2G03933, AT2G03938, AT2G03955, AT2G04037, AT2G04050, AT2G04070, AT2G04305, AT2G04515, AT2G04675, AT2G05260, AT2G05270, AT2G05294, AT2G05360,
AT2G05420, AT2G05540, AT2G05580, AT2G05632, AT2G05645, AT2G05720, AT2G05760, AT2G05786, AT2G05790, AT2G05914, AT2G05920, AT2G06020, AT2G06095, AT2G06420, AT2G06500, AT2G07042, AT2G07190, AT2G07687, AT2G10020, AT2G10537, AT2G10965, AT2G10975, AT2G11462, AT2G12461, AT2G12945,
AT2G13295, AT2G13450, AT2G13463, AT2G13630, AT2G13720, AT2G13840, AT2G13900, AT2G14045, AT2G14060, AT2G14070, AT2G14270, AT2G14288, AT2G14289, AT2G14290, AT2G14690, AT2G14692, AT2G14830, AT2G14900, AT2G15170, AT2G15240, AT2G15270, AT2G15440, AT2G15555, AT2G15590, AT2G15730,
AT2G15830, AT2G15980, AT2G16005, AT2G16018, AT2G16019, AT2G16020, AT2G16200, AT2G16220, AT2G16230, AT2G16240, AT2G16245, AT2G16250, AT2G16340, AT2G16360, AT2G16750, AT2G16880, AT2G16881, AT2G17036, AT2G17050, AT2G17080, AT2G17110, AT2G17320, AT2G17540, AT2G17650, AT2G17723,
AT2G17760, AT2G17860, AT2G17880, AT2G17920, AT2G17990, AT2G18070, AT2G18140, AT2G18162, AT2G18180, AT2G18193, AT2G18196, AT2G18240, AT2G18360, AT2G18370, AT2G18530, AT2G18570, AT2G18590, AT2G18630, AT2G18750, AT2G18770, AT2G18780, AT2G18876, AT2G18910, AT2G18938, AT2G19010,
AT2G19080, AT2G19120, AT2G19130, AT2G19160, AT2G19180, AT2G19210, AT2G19300, AT2G19320, AT2G19350, AT2G19360, AT2G19420, AT2G19440, AT2G19540, AT2G19572, AT2G19582, AT2G19650, AT2G19700, AT2G19710, AT2G19790, AT2G19796, AT2G19802, AT2G19850, AT2G19970, AT2G20050, AT2G20060,
AT2G20100, AT2G20170, AT2G20320, AT2G20463, AT2G20550, AT2G20620, AT2G20650, AT2G20721, AT2G20722, AT2G20723, AT2G20725, AT2G20740, AT2G20780, AT2G20784, AT2G20830, AT2G20835, AT2G20940, AT2G20950, AT2G21130, AT2G21188, AT2G21190, AT2G21210, AT2G21300, AT2G21420, AT2G21640,
AT2G21655, AT2G21670, AT2G21680, AT2G22050, AT2G22160, AT2G22270, AT2G22345, AT2G22426, AT2G22460, AT2G22482, AT2G22520, AT2G22580, AT2G22600, AT2G22720, AT2G22730, AT2G22750, AT2G22760, AT2G22795, AT2G22900, AT2G22930, AT2G22941, AT2G23070, AT2G23118, AT2G23120, AT2G23142,
AT2G23321, AT2G23360, AT2G23440, AT2G23520, AT2G23530, AT2G23672, AT2G23700, AT2G23780, AT2G23790, AT2G23890, AT2G23950, AT2G24030, AT2G24040, AT2G24140, AT2G24230, AT2G24280, AT2G24285, AT2G24290, AT2G24360, AT2G24410, AT2G24420, AT2G24440, AT2G24615, AT2G24617, AT2G24696,
AT2G24700, AT2G24755, AT2G24810, AT2G24880, AT2G24945, AT2G24970, AT2G24990, AT2G25070, AT2G25220, AT2G25312, AT2G25320, AT2G25430, AT2G25460, AT2G25480, AT2G25590, AT2G25650, AT2G25670, AT2G25690, AT2G25780, AT2G25790, AT2G25830, AT2G25910, AT2G25920, AT2G25970, AT2G26030,
AT2G26050, AT2G26160, AT2G26230, AT2G26267, AT2G26270, AT2G26340, AT2G26380, AT2G26390, AT2G26440, AT2G26600, AT2G26692, AT2G26695, AT2G26730, AT2G26860, AT2G26882, AT2G27090, AT2G27130, AT2G27140, AT2G27228, AT2G27270, AT2G27280, AT2G27310, AT2G27402, AT2G27500, AT2G27505,
AT2G27520, AT2G27650, AT2G27680, AT2G27700, AT2G27710, AT2G27850, AT2G28085, AT2G28120, AT2G28140, AT2G28150, AT2G28310, AT2G28315, AT2G28320, AT2G28400, AT2G28401, AT2G28410, AT2G28480, AT2G28590, AT2G28660, AT2G28710, AT2G28770, AT2G28810, AT2G28870, AT2G29300, AT2G29320,
AT2G29770, AT2G29810, AT2G29860, AT2G29995, AT2G30020, AT2G30050, AT2G30090, AT2G30115, AT2G30160, AT2G30220, AT2G30350, AT2G30362, AT2G30450, AT2G30460, AT2G30540, AT2G30620, AT2G30650, AT2G30690, AT2G30695, AT2G30700, AT2G30890, AT2G30940, AT2G30942, AT2G30960, AT2G30984,
AT2G31110, AT2G31140, AT2G31370, AT2G31390, AT2G31460, AT2G31480, AT2G31490, AT2G31540, AT2G31710, AT2G31820, AT2G31920, AT2G31930, AT2G31940, AT2G32000, AT2G32090, AT2G32110, AT2G32190, AT2G32210, AT2G32240, AT2G32275, AT2G32280, AT2G32295, AT2G32310, AT2G32315, AT2G32340,
AT2G32487, AT2G32520, AT2G32710, AT2G32730, AT2G32785, AT2G32788, AT2G32850, AT2G32880, AT2G32885, AT2G33170, AT2G33180, AT2G33200, AT2G33320, AT2G33435, AT2G33490, AT2G33509, AT2G33520, AT2G33620, AT2G34080, AT2G34110, AT2G34123, AT2G34140, AT2G34150, AT2G34186, AT2G34190,
AT2G34200, AT2G34290, AT2G34320, AT2G34340, AT2G34350, AT2G34380, AT2G34400, AT2G34530, AT2G34540, AT2G34585, AT2G34590, AT2G34655, AT2G34670, AT2G34730, AT2G34890, AT2G34910, AT2G34950, AT2G35155, AT2G35170, AT2G35250, AT2G35260, AT2G35280, AT2G35360, AT2G35540, AT2G35580,
AT2G35585, AT2G35733, AT2G35736, AT2G35820, AT2G35880, AT2G35970, AT2G36026, AT2G36180, AT2G36290, AT2G36295, AT2G36340, AT2G36410, AT2G36500, AT2G36520, AT2G36570, AT2G36632, AT2G36710, AT2G36881, AT2G36916, AT2G36950, AT2G37035, AT2G37100, AT2G37130, AT2G37150, AT2G37160,
AT2G37200, AT2G37220, AT2G37362, AT2G37420, AT2G37435, AT2G37520, AT2G37530, AT2G37555, AT2G37600, AT2G37880, AT2G37900, AT2G37910, AT2G37930, AT2G37975, AT2G38090, AT2G38150, AT2G38240, AT2G38250, AT2G38304, AT2G38370, AT2G38430, AT2G38510, AT2G38610, AT2G38710, AT2G38800,
AT2G38920, AT2G38970, AT2G38995, AT2G39130, AT2G39280, AT2G39300, AT2G39320, AT2G39445, AT2G39710, AT2G39790, AT2G39795, AT2G39850, AT2G39851, AT2G39870, AT2G39950, AT2G40070, AT2G40081, AT2G40110, AT2G40116, AT2G40120, AT2G40230, AT2G40233, AT2G40240, AT2G40270, AT2G40350,
AT2G40360, AT2G40390, AT2G40400, AT2G40430, AT2G40440, AT2G40480, AT2G40500, AT2G40520, AT2G40530, AT2G40620, AT2G40630, AT2G40820, AT2G40910, AT2G40935, AT2G41060, AT2G41233, AT2G41250, AT2G41330, AT2G41410, AT2G41550, AT2G41620, AT2G41800, AT2G41820, AT2G41835, AT2G41905,
AT2G41910, AT2G41920, AT2G41960, AT2G41980, AT2G42030, AT2G42040, AT2G42080, AT2G42100, AT2G42320, AT2G42340, AT2G42350, AT2G42360, AT2G42640, AT2G42650, AT2G42670, AT2G42730, AT2G42970, AT2G42975, AT2G43090, AT2G43110, AT2G43120, AT2G43230, AT2G43320, AT2G43340, AT2G43371,
AT2G43420, AT2G43440, AT2G43740, AT2G43795, AT2G43945, AT2G43990, AT2G44000, AT2G44040, AT2G44130, AT2G44210, AT2G44220, AT2G44280, AT2G44290, AT2G44360, AT2G44430, AT2G44600, AT2G44660, AT2G44670, AT2G44760, AT2G44930, AT2G44940, AT2G45161, AT2G45340, AT2G45360, AT2G45460,
AT2G45540, AT2G45590, AT2G46200, AT2G46360, AT2G46380, AT2G46420, AT2G46550, AT2G46580, AT2G46600, AT2G46630, AT2G46640, AT2G46787, AT2G46890, AT2G46900, AT2G47250, AT2G47280, AT2G47390, AT2G47790, AT2G47960, AT2G48020, AT2G48030, AT2G48075, AT2G48080, AT2G48090, AT2G48100,
AT3G01060, AT3G01175, AT3G01310, AT3G01325, AT3G01660, AT3G01690, AT3G01710, AT3G01750, AT3G01810, AT3G01960, AT3G02070, AT3G02120, AT3G02160, AT3G02220, AT3G02290, AT3G02370, AT3G02400, AT3G02480, AT3G02490, AT3G02500, AT3G02560, AT3G02620, AT3G02700, AT3G02710, AT3G02740,
AT3G02770, AT3G02880, AT3G02910, AT3G03010, AT3G03020, AT3G03240, AT3G03270, AT3G03350, AT3G03440, AT3G03510, AT3G03550, AT3G03700, AT3G03726, AT3G03730, AT3G03770, AT3G03790, AT3G03880, AT3G04000, AT3G04040, AT3G04050, AT3G04250, AT3G04545, AT3G04590, AT3G04600, AT3G04700,
AT3G04732, AT3G04855, AT3G04860, AT3G04960, AT3G05050, AT3G05220, AT3G05320, AT3G05327, AT3G05410, AT3G05470, AT3G05500, AT3G05540, AT3G05545, AT3G05570, AT3G05600, AT3G05602, AT3G05725, AT3G05741, AT3G05746, AT3G05910, AT3G05940, AT3G05975, AT3G06019, AT3G06090, AT3G06125,
AT3G06142, AT3G06145, AT3G06150, AT3G06330, AT3G06340, AT3G06390, AT3G06435, AT3G06455, AT3G06590, AT3G06620, AT3G06750, AT3G06760, AT3G06770, AT3G06840, AT3G06890, AT3G07115, AT3G07120, AT3G07210, AT3G07290, AT3G07320, AT3G07500, AT3G07540, AT3G07568, AT3G07620, AT3G07690,
AT3G07710, AT3G07720, AT3G07760, AT3G07810, AT3G07870, AT3G07930, AT3G08610, AT3G08620, AT3G08660, AT3G09010, AT3G09040, AT3G09050, AT3G09140, AT3G09160, AT3G09340, AT3G09505, AT3G09540, AT3G09550, AT3G09570, AT3G09800, AT3G09980, AT3G10015, AT3G10040, AT3G10120, AT3G10185,
AT3G10330, AT3G10526, AT3G10610, AT3G10760, AT3G10790, AT3G10880, AT3G10915, AT3G10930, AT3G10986, AT3G11180, AT3G11210, AT3G11230, AT3G11402, AT3G11405, AT3G11490, AT3G11590, AT3G11600, AT3G11690, AT3G11740, AT3G11760, AT3G11773, AT3G11860, AT3G11880, AT3G11930, AT3G12040,
AT3G12050, AT3G12180, AT3G12470, AT3G12730, AT3G12760, AT3G12835, AT3G12840, AT3G12915, AT3G12950, AT3G13000, AT3G13061, AT3G13062, AT3G13180, AT3G13190, AT3G13277, AT3G13310, AT3G13403, AT3G13404, AT3G13480, AT3G13560, AT3G13630, AT3G13650, AT3G13660, AT3G13700, AT3G13740,
AT3G13770, AT3G13820, AT3G13880, AT3G13898, AT3G13910, AT3G13930, AT3G13990, AT3G14075, AT3G14100, AT3G14170, AT3G14172, AT3G14185, AT3G14190, AT3G14205, AT3G14250, AT3G14260, AT3G14360, AT3G14410, AT3G14430, AT3G14475, AT3G14480, AT3G14595, AT3G14780, AT3G14840, AT3G14860,
AT3G15260, AT3G15300, AT3G15350, AT3G15357, AT3G15359, AT3G15380, AT3G15420, AT3G15430, AT3G15530, AT3G15578, AT3G15650, AT3G15690, AT3G15740, AT3G15750, AT3G15800, AT3G15810, AT3G15970, AT3G15980, AT3G16010, AT3G16060, AT3G16070, AT3G16160, AT3G16180, AT3G16210, AT3G16220,
AT3G16230, AT3G16280, AT3G16330, AT3G16350, AT3G16530, AT3G16552, AT3G16555, AT3G16560, AT3G16565, AT3G16580, AT3G16660, AT3G16712, AT3G16800, AT3G16880, AT3G16940, AT3G16960, AT3G16970, AT3G17080, AT3G17155, AT3G17190, AT3G17261, AT3G17265, AT3G17270, AT3G17340, AT3G17370,
AT3G17380, AT3G17490, AT3G17500, AT3G17550, AT3G17560, AT3G17580, AT3G17740, AT3G17750, AT3G17800, AT3G17940, AT3G17950, AT3G18020, AT3G18050, AT3G18180, AT3G18420, AT3G18470, AT3G18500, AT3G18580, AT3G18640, AT3G18773, AT3G18940, AT3G18950, AT3G19030, AT3G19035, AT3G19055,
AT3G19070, AT3G19100, AT3G19330, AT3G19370, AT3G19440, AT3G19460, AT3G19540, AT3G19550, AT3G19790, AT3G19800, AT3G20155, AT3G20200, AT3G20260, AT3G20270, AT3G20362, AT3G20365, AT3G20380, AT3G20450, AT3G20490, AT3G20620, AT3G20640, AT3G20730, AT3G20898, AT3G20920, AT3G20930,
AT3G21080, AT3G21215, AT3G21300, AT3G21310, AT3G21390, AT3G21610, AT3G21620, AT3G21710, AT3G21770, AT3G21810, AT3G21950, AT3G22020, AT3G22022, AT3G22070, AT3G22080, AT3G22090, AT3G22100, AT3G22104, AT3G22142, AT3G22220, AT3G22260, AT3G22270, AT3G22436, AT3G22440, AT3G22520,
AT3G22530, AT3G22580, AT3G22600, AT3G22620, AT3G22720, AT3G22723, AT3G22810, AT3G22850, AT3G22870, AT3G22940, AT3G22968, AT3G22970, AT3G23170, AT3G23190, AT3G23200, AT3G23390, AT3G23420, AT3G23870, AT3G23930, AT3G23955, AT3G23960, AT3G24110, AT3G24210, AT3G24420, AT3G24518,
AT3G24535, AT3G24610, AT3G24700, AT3G25030, AT3G25090, AT3G25120, AT3G25130, AT3G25190, AT3G25200, AT3G25233, AT3G25240, AT3G25460, AT3G25470, AT3G25577, AT3G25590, AT3G25597, AT3G25610, AT3G25640, AT3G25660, AT3G25700, AT3G25727, AT3G25750, AT3G25795, AT3G25910, AT3G25970,
AT3G26020, AT3G26340, AT3G26350, AT3G26380, AT3G26460, AT3G26470, AT3G26511, AT3G26560, AT3G26561, AT3G26747, AT3G26750, AT3G26760, AT3G26820, AT3G26935, AT3G26950, AT3G27027, AT3G27040, AT3G27090, AT3G27150, AT3G27230, AT3G27290, AT3G27320, AT3G27330, AT3G27340, AT3G27350,
AT3G27390, AT3G27400, AT3G27415, AT3G27416, AT3G27420, AT3G27570, AT3G27590, AT3G27700, AT3G27809, AT3G27835, AT3G28140, AT3G28155, AT3G28190, AT3G28243, AT3G28250, AT3G28310, AT3G28330, AT3G28450, AT3G28540, AT3G28550, AT3G28580, AT3G28610, AT3G28620, AT3G28680, AT3G28695,
AT3G28700, AT3G28710, AT3G28715, AT3G28760, AT3G28770, AT3G28820, AT3G28925, AT3G29034, AT3G29036, AT3G29075, AT3G29130, AT3G29255, AT3G29270, AT3G29633, AT3G29797, AT3G29830, AT3G30220, AT3G30230, AT3G30235, AT3G30280, AT3G30345, AT3G30391, AT3G30820, AT3G32036, AT3G32040,
AT3G32160, AT3G32180, AT3G32400, AT3G32940, AT3G32980, AT3G33187, AT3G41761, AT3G42130, AT3G42155, AT3G42160, AT3G42660, AT3G42830, AT3G42850, AT3G42940, AT3G43150, AT3G43220, AT3G43250, AT3G43402, AT3G43430, AT3G43431, AT3G43490, AT3G43610, AT3G43623, AT3G43833, AT3G43900,
AT3G43960, AT3G44090, AT3G44150, AT3G44171, AT3G44220, AT3G44440, AT3G44690, AT3G44780, AT3G44783, AT3G44800, AT3G44820, AT3G44830, AT3G44955, AT3G44960, AT3G44970, AT3G45080, AT3G45160, AT3G45210, AT3G45230, AT3G45248, AT3G45252, AT3G45275, AT3G45285, AT3G45390, AT3G45400,
AT3G45430, AT3G45460, AT3G45555, AT3G45630, AT3G45800, AT3G45810, AT3G45990, AT3G46110, AT3G46190, AT3G46240, AT3G46270, AT3G46300, AT3G46420, AT3G46570, AT3G46690, AT3G46700, AT3G46720, AT3G46800, AT3G46901, AT3G46910, AT3G46990, AT3G47050, AT3G47120, AT3G47130, AT3G47200,
AT3G47210, AT3G47250, AT3G47400, AT3G47560, AT3G47570, AT3G47800, AT3G48060, AT3G48131, AT3G48180, AT3G48185, AT3G48208, AT3G48230, AT3G48420, AT3G48440, AT3G48450, AT3G48480, AT3G48550, AT3G48840, AT3G48980, AT3G49060, AT3G49115, AT3G49142, AT3G49150, AT3G49210, AT3G49307,
AT3G49480, AT3G49650, AT3G49800, AT3G49810, AT3G49930, AT3G49950, AT3G50020, AT3G50040, AT3G50120, AT3G50230, AT3G50350, AT3G50380, AT3G50390, AT3G50505, AT3G50650, AT3G50651, AT3G50710, AT3G50780, AT3G50800, AT3G50808, AT3G50810, AT3G50840, AT3G50880, AT3G50910, AT3G50925,
AT3G51057, AT3G51075, AT3G51265, AT3G51290, AT3G51320, AT3G51325, AT3G51330, AT3G51620, AT3G51710, AT3G51720, AT3G51750, AT3G51870, AT3G51950, AT3G52072, AT3G52230, AT3G52240, AT3G52250, AT3G52260, AT3G52285, AT3G52330, AT3G52360, AT3G52480, AT3G52520, AT3G52580, AT3G52610,
AT3G52630, AT3G52800, AT3G52900, AT3G52905, AT3G52920, AT3G52990, AT3G53010, AT3G53070, AT3G53235, AT3G53560, AT3G53580, AT3G53850, AT3G53950, AT3G54080, AT3G54120, AT3G54150, AT3G54160, AT3G54270, AT3G54290, AT3G54390, AT3G54410, AT3G54500, AT3G54550, AT3G54570, AT3G54630,
AT3G54680, AT3G54760, AT3G54780, AT3G54790, AT3G54800, AT3G54830, AT3G54925, AT3G55050, AT3G55240, AT3G55410, AT3G55720, AT3G55890, AT3G55930, AT3G55940, AT3G56370, AT3G56410, AT3G56430, AT3G56480, AT3G56520, AT3G56540, AT3G56720, AT3G56760, AT3G56810, AT3G57120, AT3G57160,
AT3G57200, AT3G57210, AT3G57220, AT3G57250, AT3G57280, AT3G57310, AT3G57400, AT3G57450, AT3G57460, AT3G57590, AT3G57600, AT3G57710, AT3G57720, AT3G57780, AT3G57930, AT3G57940, AT3G57950, AT3G57970, AT3G57990, AT3G58030, AT3G58210, AT3G58290, AT3G58310, AT3G58320, AT3G58380,
AT3G58420, AT3G58630, AT3G58720, AT3G58730, AT3G58760, AT3G58770, AT3G58800, AT3G58880, AT3G58890, AT3G59020, AT3G59070, AT3G59080, AT3G59150, AT3G59230, AT3G59290, AT3G59300, AT3G59320, AT3G59340, AT3G59350, AT3G59440, AT3G59450, AT3G59460, AT3G59510, AT3G59540, AT3G59570,
AT3G59580, AT3G59590, AT3G59620, AT3G59660, AT3G59670, AT3G59680, AT3G59730, AT3G59740, AT3G59750, AT3G59765, AT3G59880, AT3G60075, AT3G60080, AT3G60310, AT3G60320, AT3G60450, AT3G60670, AT3G60680, AT3G60850, AT3G61170, AT3G61310, AT3G61490, AT3G61610, AT3G61660, AT3G61670,
AT3G61690, AT3G61700, AT3G61790, AT3G61820, AT3G61825, AT3G61898, AT3G61900, AT3G61920, AT3G61950, AT3G61960, AT3G62010, AT3G62040, AT3G62050, AT3G62070, AT3G62080, AT3G62270, AT3G62380, AT3G62422, AT3G62460, AT3G62530, AT3G62580, AT3G62630, AT3G62790, AT3G62820, AT3G62870,
AT3G62900, AT3G62970, AT3G63003, AT3G63006, AT3G63020, AT3G63050, AT3G63070, AT3G63233, AT3G63270, AT3G63450, AT3G66652, AT4G00130, AT4G00165, AT4G00250, AT4G00270, AT4G00840, AT4G00872, AT4G00880, AT4G00893, AT4G00895, AT4G00960, AT4G01020, AT4G01130, AT4G01150, AT4G01455,
AT4G01460, AT4G01575, AT4G01593, AT4G01671, AT4G01895, AT4G01960, AT4G02170, AT4G02180, AT4G02210, AT4G02220, AT4G02410, AT4G02425, AT4G02480, AT4G02660, AT4G02800, AT4G03010, AT4G03115, AT4G03120, AT4G03140, AT4G03230, AT4G03370, AT4G03566, AT4G03635, AT4G03827, AT4G04200,
AT4G04315, AT4G04460, AT4G04630, AT4G04650, AT4G04670, AT4G04730, AT4G04750, AT4G04953, AT4G04972, AT4G05150, AT4G05170, AT4G05260, AT4G05497, AT4G05523, AT4G05540, AT4G06490, AT4G06536, AT4G06676, AT4G07524, AT4G07786, AT4G07950, AT4G08039, AT4G08160, AT4G08170, AT4G08176,
AT4G08455, AT4G08460, AT4G08530, AT4G08570, AT4G08868, AT4G08869, AT4G08967, AT4G08990, AT4G09070, AT4G09090, AT4G09130, AT4G09150, AT4G09160, AT4G09170, AT4G09340, AT4G09360, AT4G09462, AT4G09500, AT4G09640, AT4G09660, AT4G09880, AT4G09930, AT4G09950, AT4G09965, AT4G09970,
AT4G10030, AT4G10150, AT4G10260, AT4G10265, AT4G10270, AT4G10360, AT4G10390, AT4G10480, AT4G10490, AT4G10507, AT4G10613, AT4G10630, AT4G10650, AT4G10680, AT4G10890, AT4G10925, AT4G11120, AT4G11170, AT4G11211, AT4G11320, AT4G11440, AT4G11450, AT4G11521, AT4G11680, AT4G11690,
AT4G11790, AT4G11910, AT4G11950, AT4G12060, AT4G12100, AT4G12140, AT4G12150, AT4G12210, AT4G12240, AT4G12360, AT4G12405, AT4G12580, AT4G12790, AT4G12820, AT4G12825, AT4G12830, AT4G12917, AT4G12950, AT4G13000, AT4G13030, AT4G13261, AT4G13266, AT4G13330, AT4G13450, AT4G13505,
AT4G13580, AT4G13590, AT4G13600, AT4G13650, AT4G13710, AT4G13820, AT4G13918, AT4G13990, AT4G14020, AT4G14060, AT4G14090, AT4G14096, AT4G14160, AT4G14200, AT4G14250, AT4G14301, AT4G14320, AT4G14330, AT4G14342, AT4G14380, AT4G14403, AT4G14480, AT4G14490, AT4G14500, AT4G14620,
AT4G14622, AT4G14740, AT4G14746, AT4G14820, AT4G14990, AT4G15000, AT4G15061, AT4G15140, AT4G15160, AT4G15242, AT4G15270, AT4G15420, AT4G15430, AT4G15450, AT4G15640, AT4G15650, AT4G15660, AT4G15670, AT4G15680, AT4G15690, AT4G15700, AT4G15830, AT4G15840, AT4G16000, AT4G16024,
AT4G16050, AT4G16100, AT4G16140, AT4G16442, AT4G16447, AT4G16451, AT4G16560, AT4G16695, AT4G16745, AT4G16748, AT4G16750, AT4G16765, AT4G16770, AT4G16807, AT4G16830, AT4G16850, AT4G17240, AT4G17245, AT4G17360, AT4G17370, AT4G17486, AT4G17505, AT4G17565, AT4G17650, AT4G17660

Family: Orphan
Product: B-box type zinc finger family protein
GEO sample: GSM1925617
